regulation of mRNA stability
Xenopus laevis, Gene Ontology annotations

Any process that modulates the propensity of mRNA molecules to degradation. Includes processes that both stabilize and destabilize mRNAs.

Identifier: GO:0043488
Parent terms: is a regulation of RNA stability; is a regulation of mRNA catabolic process
Child terms with annotated genes: regulation of mitochondrial mRNA stability (5); mRNA stabilization (19); mRNA destabilization (40); regulation of nuclear-transcribed mRNA catabolic process, deadenylation-dependent decay (19); regulation of 3'-UTR-mediated mRNA stabilization (3)
Aspect: biological process
Evidence codes: IEA electronic annotation; ISS sequence or structural similarity

Genes annotated directly: acts upstream of or within, IEA (13):
- mettl16.L (methyltransferase 16, RNA N6-adenosine L homeolog)
- samd4a.L (sterile alpha motif domain containing 4A L homeolog)
- samd4a.S (sterile alpha motif domain containing 4A S homeolog)
- samd4b.L (sterile alpha motif domain containing 4B L homeolog)
- samd4b.S (sterile alpha motif domain containing 4B S homeolog)
- XB5726464.S (provisional ortholog of ZFP36 ring finger protein like 1 S homeolog)
- zc3h14.L (zinc finger CCCH-type containing 14 L homeolog)
- zc3h14.S (zinc finger CCCH-type containing 14 S homeolog)
- zfp36.L (ZFP36 ring finger protein L homeolog)
- zfp36l1.L (ZFP36 ring finger protein-like 1 L homeolog)
- zfp36l1.S (ZFP36 ring finger protein-like 1 S homeolog)
- zfp36l2.2.L (zinc finger protein 36, C3H type-like 2, gene 2 L homeolog)
- zfp36l2l.S (ZFP36 ring finger protein like 2 like gene 1 S homeolog)

Genes annotated directly: acts upstream of or within, ISS (6):
fmr1.L fmr1.S rbm24.L rbm24.S zfp36l2.L zfp36l2.S

Further genes annotated to more specific terms (51):
dcp1a.S, dcp1a.L, cirbp.S, dcp2.S, tut7.L, ago2.S, fxr1.L, alkbh5.L, pabpc4.L, larp1b.L, patl1.L, pabpc1.S, ago2.L, gdnf.L, cirbp.L, rc3h1.L, pabpc1l.S, dcp1b.L, fastkd2.L, elavl1.L, ythdf1.S, fastkd3.L, ythdf3.S, larp1b.S, tbrg4.L,
larp1.S, dis3l2.S, patl2.L, fto.L, ythdf3.L, ythdf2.L, fastkd5.L, vip.L, pan3.L, dcp1b.S, mettl14.L, ybx1.L, dcps.L, pan3.S, larp1.L, dis3l2.L, ythdf1.L, pabpc1.L, fastkd1.L, dcp2.L, fxr1.S, tent4b.L, pabpc1l.L, cnot7.S, ythdf2.S,
elavl1.S
